Organism: Homo sapiens
Source: ChEA3 tissue library, heart
Content: genes co-expressed with the factor in samples of this tissue

Co-expressed genes (300):
FAM135A ZNF606 ZNF254 CCNT2 ICE2 ZFYVE16 MLH3 ZNF594 NR2C2 ZNF33A ATF7IP ZNF644 ZNF480 BMPR1A ZNF426 MPHOSPH9 TUT4 ZNF141 ERCC6L2 ZNF17 ANGEL2 ELF2 PIK3R4 ZNF429 ARFGEF1
CENPC ATAD2B SCAF8 MKLN1 ZNF268 SPG11 BDP1 VPS54 ZNF551 JMJD1C ATF2 PDS5B LRP6 WDR35 HECTD1 KLF12 KIAA1143 INTS2 ZFX DOP1A MAPK8 ITCH CDKAL1 STAG1 RAPGEF2
ARMC8 ZNF721 ZNF12 ZNF445 ZNF615 MTPAP CEP192 DZIP3 ICE1 SETX ZSCAN12 DDX6 LIN54 ZNF518B LATS1 LMBR1 NHLRC3 DENND4C MRPL42 RAPGEF6 ZNF431 SMAD5 MYO9A ZDHHC17 GPATCH2
SETD2 SLC60A2 RBAK CEP350 MAP3K2 BTBD7 WDFY3 SCAF11 SENP5 RANBP2 MORC3 EPC2 RLF CSRNP3 ZNF250 ZNF138 ZNF708 BIRC6 APC POLR2B CEP43 ZNF623 ZDHHC15 ZNF543 TBC1D32
SF3B1 TRPM7 PCM1 EMSY ZSCAN30 MPDZ ZNF329 SYDE2 ZNF507 KMT5B RP11-437B10.1 ZNF510 DYRK1A RTTN STK3 NBAS UBN2 ZNF772 ZNF451 TCEANC2 SP4 CHD6 ESCO1 ARID2 PTBP2
ZNF548 ZNF81 ZFP14 ZNF107 MIER3 PIBF1 SNX13 TOP2B PIK3C3 MED17 THUMPD1 ZNF678 MARCHF6 KAT6B NCBP1 SPATA7 ZNF587 PURB FBXO34 ALS2 ZNF780B XRCC2 PALS1 AGO3 ZBTB10
CCDC88A CAPN7 CNKSR3 ZNF91 PANK3 ZFP62 ZBTB34 DMTF1 IFT88 IREB2 FOXJ3 ULK2 ZNF37BP CRNKL1 ZNF562 PPP4R3A ZNF595 KRABD5 U2SURP ASXL2 TTC21B LCLAT1 ATL2 GPALPP1 TNKS
ZNF614 ALG9 KBTBD2 RBM26 PPP1R9A ABI2 GUF1 NIPBL SMAD2 TNRC6B TBC1D5 ATP11B MDM4 KANSL1 TPP2 TASOR ZNF737 AASDH ZNF44 ZBTB44 EFCAB6 KRIT1 WDR20 ZNF527 ZMYM4
LIFR ZNF207 HACE1 GPATCH2L NSD3 LNPEP TP53BP1 LTN1 SSBP2 OTUD3 ZBTB1 NRIP1 GDAP2 ZNF549 SUDS3 ZNF43 DDHD1 GEN1 NCOA2 ATE1 SENP7 SPIN1 NUFIP2 BLTP1 DENND11
TMED8 SRFBP1 UBE4A MAP3K4 ZNF700 ZNF780A REV3L CDKL5 DCLRE1A ATM TBC1D31 KRABD2 OTULIN THAP12 ZNF84 VEZT SIKE1 YOD1 ZKSCAN3 FNIP1 QSER1 FAM111B MED23 ZCCHC4 PTAR1
RICTOR ZNF660 NUP58 ZNF519 MTRFR UBR1 CEP162 UBXN7 TRAPPC8 ZNF14 ZFYVE9 OGT MSL2 NUP153 PKN2 ANAPC1 N4BP2 USP8 PAN3 AGTPBP1 PGBD2 BRAF MLLT10 TPR PYGO1
MAP2K4 RANBP17 ZFR SMU1 RBM12 KLHL15 ZNF627 NEK1 AMER1 VPS8 ZNF432 HECTD2 NPHP3 FAN1 AGO4 SLK MAGI3 DICER1 SON ERI2 CEP95 USP45 ARHGAP5 FOCAD GPSM2

Transcription factor: ZNF776 (zinc finger protein 776)
